Relations of Homo sapiens C8orf58 in curated interaction databases, through Pathway Commons

C8orf58 interacts with CENPH (BioGRID) [PMID 32296183]; FCN1 (BioGRID) [PMID 33961781]; TOP3B (BioGRID) [PMID 35748872].